Organism: Homo sapiens
Source: ChEA3 tissue library, urinary
Content: genes co-expressed with the factor in samples of this tissue

Co-expressed genes (300):
RPS2P46, RP11-927P21.9, HTR6, BHLHE23, RP11-452G18.2, PCDH19, HAND1, MPP2, IGKV1OR1-1, BARHL2, ENO1, PTF1A, MMD2, ZKSCAN8P2, DMRTA2, CFC1, BRSK2, SYT3, JPH3, EPOP, TPI1, RPL8, RP11-545G3.2, RP11-1252D15.1, RDM1,
EIF4A3, CIB2, PITX3, DLX4, RIMKLA, JAKMIP1, FTLP12, SPEM1, CENPU, RP11-536C10.19, EEF2, AGBL5, NME4, CTD-2012J19.2, SSMEM1, HMX3, SPINK2, CDX2, CDC25A, CCDC184, MSX2P1, RAX, HDHD5, GPRASP2, DPYSL5,
PGAM1, RPA1, RP11-397A15.4, NCAN, URAD, BCRP7, CERS1, RIMS4, NT5C3B, TMEM221, ALDOA, PGK1, TOP3A, SATL1, ALKBH5, ARID3B, RFC2, BARX1, MIF, OTOP1, NCAPH, ZNF689, CBLN1, TUBB, ZNF768,
TIMM17B, CDC6, XRCC6, RPS2, RNASEH2A, TBXT, GBX1, REEP2, DIRAS1, CLPSL2, DHFR, OPRL1, MAD2L2, WBP11, NKX2-8, NT5C1A, TUBG1, NRN1, SNCB, TMEM31, NRGN, SNRPB, RP11-404K5.1, SLIT2, ZNF503,
HDAC3, ICMT, INTS14, IL17F, OR1F2P, GALNT8, SYP, MID1, MCM10, LBX1, CCDC92B, NCAPD2, CDC23, NCAPD3, CDT1, CFAP141, NKX2-5, RADX, EEF1A2, ENTREP3, SSRP1, PGBP, USP39, GATA4, UTF1,
RP4-559A3.7, HDDC3, RNF40, WDR54, GLA, SMARCA5, TPGS2, GRK6, EFTUD2, MCM2, CHAF1A, BIRC5, UNG, MTHFD1, BEX3, MRFAP1, BUB1, MCM3, SLAIN1, FEN1, IFNA22P, TENM3, CCT7, ACTL6B, MORF4L2,
HAPLN2, MPI, IGF2BP1, NAF1, RP11-494O16.3, CDCA5, HIRIP3, DDB1, CALM3, BNIP3, RP11-554D14.2, DBIP2, RHNO1, FNDC10, KLHDC3, PRR14, DHRS13, FEV, TAF5, RPL7AP33, ARRB2, NCBP2L, ERH, TIGD3, MIF4GD,
B9D1, TUBB2B, KCNC1, USP41P, KDM1A, UBE2M, CSTF3, FOXM1, MRPL12, ABT1, RP11-848P1.7, COPS3, ALKBH1, SF3B2, C1QL4, ESS2, NFKBIL1, XTBD1, TACC3, PHF21B, FAF1, SNAP47, PRPSAP2, UBE2O, SEPTIN3,
RP1-89D4.1, RAC3, CBX2, SNRPA1, TEX36, RP11-659G9.1, GALR3, PDXP, POLDIP3, LMNB1, ZDHHC22, HNRNPA0, GATA6, MYOD1, ART5, MLST8, ABCF1, LRRC46, SPEM2, SMARCB1, HELT, RP11-251G23.2, RAB6B, UBE2S, RPL23AP42,
AC009133.22, DADB-110M10.7, XXBAC-BPG32J3.19, SNRNP200, HMGB2, ZNF48, RP11-158C21.2, NEUROG2, YWHAE, POLR3A, VPS33A, ZNF775, PRPF19, MKS1, DEAF1, EDC3, MRPL10, TAS1R1, ADCK2, CDC25C, CCKBR, ASF1B, PAICS, FKBPL, OR5S1P,
MCM7, MASTL, KHSRP, ENHO, ZBTB12, PYCR1, GLO1, SIX1, CENPQ, KCTD17, LLGL1, C16orf96, U2AF2, PPP4C, BLMH, HROB, TMEM121, ZNF777, DVL2, KCNQ2, LHX2, TIPIN, RP4-791K14.2, CBX1, PPM1E,
LDHA, CENPV, MESP2, MRPS15P1, BCL2L12, CFAP77, WDHD1, FMC1-LUC7L2, TK1, C19orf81, RP11-364B14.3, MYBL2, PRC1, ARHGDIG, CHRNA3, SUMO2, STRAP, AKIRIN2, HNRNPC, HPCAL4, KIFC1, NXPH1, SLBP, MND1, CCHCR1

Transcription factor: VSX2 (visual system homeobox 2)
